# PLAU

Organism: Homo sapiens
Source: Harmonizome dataset Pathway Commons Protein-Protein Interactions
Set type: interacting protein
Association: protein-protein associations from low-throughput or high-throughput protein-protein interaction data
Measurement: association by data aggregation

plasminogen activator, urokinase. This gene encodes a serine protease involved in degradation of the extracellular matrix and possibly tumor cell migration and proliferation. A specific polymorphism in this gene may be associated with late-onset Alzheimer's disease and also with decreased affinity for fibrin-binding. This protein converts plasminogen to plasmin by specific cleavage of an Arg-Val bond in plasminogen. Plasmin in turn cleaves this protein at a Lys-Ile bond to form a two-chain derivative in which a single disulfide bond connects the amino-terminal A-chain to the catalytically active, carboxy-terminal B-chain. This two-chain derivative is also called HMW-uPA (high molecular weight uPA). HMW-uPA can be further processed into LMW-uPA (low molecular weight uPA) by cleavage of chain A into a short chain A (A1) and an amino-terminal fragment. LMW-uPA is proteolytically active but does not bind to the uPA receptor. Alternatively spliced transcript variants encoding different isoforms have been found for this gene. [provided by RefSeq, Feb 2009] (NCBI Entrez Gene Database, 5328)

Genes (36):
ALAS1, BTK, CEBPG, CTSB, EGFR, ELAVL1, F2, HGF, HRG, IGF2R, KLKB1, LPA, LRP1, LRP2, MYC, NEDD8, NID1, PDGFC, PLAT, PLAUR, PLG, PRKCA, SCAMP5, SERPINA5, SERPINB2,
SERPINB6, SERPINB8, SERPINE1, SERPINE2, SERPINF2, SRC, ST14, SUMO1, UBC, VLDLR, VTN

Link: http://www.ncbi.nlm.nih.gov/gene/5328
